Organism: Homo sapiens
Source: Harmonizome dataset HMDB Metabolites of Enzymes
Set type: metabolite
Association: protein-metabolite associations by manual literature curation
Measurement: association by literature curation

Genes (77):
- LYPLA1 (lysophospholipase 1)
- LCAT (lecithin-cholesterol acyltransferase)
- PLD4 (phospholipase D family member 4)
- PLA2G2C (phospholipase A2 group IIC)
- LPCAT3 (lysophosphatidylcholine acyltransferase 3)
- PLA2G3 (phospholipase A2 group III)
- PLA2G15 (phospholipase A2 group XV)
- LPCAT2 (lysophosphatidylcholine acyltransferase 2)
- PLA2G4A (phospholipase A2 group IVA)
- PLA2G2D (phospholipase A2 group IID)
- PLA2G2F (phospholipase A2 group IIF)
- PLA2G4C (phospholipase A2 group IVC)
- PLA2G12A (phospholipase A2 group XIIA)
- PLA2G4B (phospholipase A2 group IVB)
- CEPT1 (choline/ethanolamine phosphotransferase 1)
- ARFGAP1 (ARF GTPase activating protein 1)
- ATP10B (ATPase phospholipid transporting 10B (putative))
- PLA2G5 (phospholipase A2 group V)
- LPCAT1 (lysophosphatidylcholine acyltransferase 1)
- PLD3 (phospholipase D family member 3)
- PLCD3 (phospholipase C delta 3)
- CHPT1 (choline phosphotransferase 1)
- PITPNB (phosphatidylinositol transfer protein beta)
- PEMT (phosphatidylethanolamine N-methyltransferase)
- ATP11C (ATPase phospholipid transporting 11C (ATP11C blood group))
- CLC (Charcot-Leyden crystal galectin)
- ATP10A (ATPase phospholipid transporting 10A (putative))
- PLD6 (phospholipase D family member 6)
- PLSCR2 (phospholipid scramblase 2)
- ATP8A1 (ATPase phospholipid transporting 8A1)
- PLSCR5 (phospholipid scramblase family member 5)
- PLA2G2E (phospholipase A2 group IIE)
- ATP9A (ATPase phospholipid transporting 9A)
- PLA2G12B (phospholipase A2 group XIIB)
- ATP8B3 (ATPase phospholipid transporting 8B3)
- PCYT1A (phosphate cytidylyltransferase 1A, choline)
- PITPNM3 (PITPNM family member 3)
- LYPLA2 (lysophospholipase 2)
- SGMS2 (sphingomyelin synthase 2)
- PLA2G2A (phospholipase A2 group IIA)
- PLA2G4D (phospholipase A2 group IVD)
- PNPLA6 (patatin like domain 6, lysophospholipase)
- PEBP4 (phosphatidylethanolamine binding protein 4)
- ATP8B1 (ATPase phospholipid transporting 8B1)
- MOGAT2 (monoacylglycerol O-acyltransferase 2)
- PLB1 (phospholipase B1)
- BDH1 (3-hydroxybutyrate dehydrogenase 1)
- APOA5 (apolipoprotein A5)
- LRAT (lecithin retinol acyltransferase)
- PTDSS1 (phosphatidylserine synthase 1)
- ATP8A2 (ATPase phospholipid transporting 8A2)
- PLSCR3 (phospholipid scramblase 3)
- PLA2G10 (phospholipase A2 group X)
- PLD2 (phospholipase D2)
- SGMS1 (sphingomyelin synthase 1)
- ATP10D (ATPase phospholipid transporting 10D (putative))
- ABCB4 (ATP binding cassette subfamily B member 4)
- PEBP1 (phosphatidylethanolamine binding protein 1)
- PITPNM1 (phosphatidylinositol transfer protein membrane associated 1)
- PLA2G1B (phospholipase A2 group IB)
- PCYT1B (phosphate cytidylyltransferase 1B, choline)
- ATP11B (ATPase phospholipid transporting 11B (putative))
- PITPNA (phosphatidylinositol transfer protein alpha)
- CHKA (choline kinase alpha)
- PCTP (phosphatidylcholine transfer protein)
- PLA2G4F (phospholipase A2 group IVF)
- PLSCR4 (phospholipid scramblase 4)
- ATP8B4 (ATPase phospholipid transporting 8B4 (putative))
- PLTP (phospholipid transfer protein)
- PLA2G6 (phospholipase A2 group VI)
- ATP8B2 (ATPase phospholipid transporting 8B2)
- PITPNM2 (phosphatidylinositol transfer protein membrane associated 2)
- PLSCR1 (phospholipid scramblase 1)
- PLD1 (phospholipase D1)
- SCGB1A1 (secretoglobin family 1A member 1)
- PLA2G4E (phospholipase A2 group IVE)
- ATP11A (ATPase phospholipid transporting 11A)

Gene set: PC(18:1(9Z)/24:0)
Link: http://www.hmdb.ca/metabolites/HMDB08124
